Organism: Homo sapiens
Source: Harmonizome dataset GO Biological Process Annotations 2015
Set type: biological process

Genes (38):
- ADORA1 (adenosine A1 receptor)
- AGTR2 (angiotensin II receptor type 2)
- AKAP6 (A-kinase anchoring protein 6)
- ANKLE2 (ankyrin repeat and LEM domain containing 2)
- BMP2 (bone morphogenetic protein 2)
- CD300A (CD300a molecule)
- CDCA2 (cell division cycle associated 2)
- CHP2 (calcineurin like EF-hand protein 2)
- CNEP1R1 (CTD nuclear envelope phosphatase 1 regulatory subunit 1)
- DLC1 (DLC1 Rho GTPase activating protein)
- DUSP26 (dual specificity phosphatase 26)
- GBA1 (glucosylceramidase beta 1)
- GPLD1 (glycosylphosphatidylinositol specific phospholipase D1)
- IFNG (interferon gamma)
- IGBP1 (immunoglobulin binding protein 1)
- ITGA1 (integrin subunit alpha 1)
- ITGA2 (integrin subunit alpha 2)
- JAK2 (Janus kinase 2)
- MAGI2 (membrane associated guanylate kinase, WW and PDZ domain containing 2)
- MEF2C (myocyte enhancer factor 2C)
- NPNT (nephronectin)
- NSMF (NMDA receptor synaptonuclear signaling and neuronal migration factor)
- PDGFRB (platelet derived growth factor receptor beta)
- PINK1 (PTEN induced kinase 1)
- PLEK (pleckstrin)
- PPARGC1B (PPARG coactivator 1 beta)
- PPP1R15A (protein phosphatase 1 regulatory subunit 15A)
- PPP1R16B (protein phosphatase 1 regulatory subunit 16B)
- PPP1R7 (protein phosphatase 1 regulatory subunit 7)
- PPP2R5A (protein phosphatase 2 regulatory subunit B'alpha)
- PRKCD (protein kinase C delta)
- PTPA (protein phosphatase 2 phosphatase activator)
- RIPK3 (receptor interacting serine/threonine kinase 3)
- SMAD3 (SMAD family member 3)
- SMPD1 (sphingomyelin phosphodiesterase 1)
- SYMPK (symplekin scaffold protein)
- TGFB1 (transforming growth factor beta 1)
- VRK3 (VRK serine/threonine kinase 3)

Gene list: positive regulation of dephosphorylation
Any process that activates or increases the frequency, rate or extent of removal of phosphate groups from a molecule. (Gene Ontology, GO_0035306)
Link: http://amigo.geneontology.org/amigo/term/GO:0035306
